GO term: negative regulation of DNA recombination at telomere
Species: Danio rerio
Database: Gene Ontology annotations
Description: Any process that stops, prevents, or reduces the frequency, rate or extent of genetic recombination within the telomere.
Identifier: GO:0048239
Synonyms: down regulation of telomeric recombination at telomere; down-regulation of telomeric recombination at telomere; downregulation of telomeric recombination at telomere; negative regulation of telomeric recombination at telomere; suppression of telomeric recombination at telomere
Parent terms: is a negative regulation of DNA recombination; is a regulation of DNA recombination at telomere
Child terms with annotated genes: negative regulation of telomere maintenance via recombination (1)
Aspect: biological process
Evidence codes: ISS sequence or structural similarity

Genes annotated directly (1):
- terf2ip (telomeric repeat binding factor 2, interacting protein): involved in, ISS

Further genes annotated to more specific terms (1):
terf2
